# mst1r

Organism: Homo sapiens
Source: Harmonizome dataset GeneRIF Biological Term Annotations
Set type: biological term
Association: gene-biological term associations from literature-supported statements describing functions of genes
Measurement: association by literature curation

macrophage stimulating 1 receptor. This gene encodes a cell surface receptor for macrophage-stimulating protein (MSP) with tyrosine kinase activity. The mature form of this protein is a heterodimer of disulfide-linked alpha and beta subunits, generated by proteolytic cleavage of a single-chain precursor. The beta subunit undergoes tyrosine phosphorylation upon stimulation by MSP. This protein is expressed on the ciliated epithelia of the mucociliary transport apparatus of the lung, and together with MSP, thought to be involved in host defense. Alternatively spliced transcript variants encoding different isoforms with different structural and biochemical properties have been described (PMID:8816464). [provided by RefSeq, Oct 2011] (NCBI Entrez Gene Database, 4486)

Genes (5):
GZMB, MET, MST1, MST1R, ST14
